ZFTRAF1 (Homo sapiens): relations recorded in curated interaction databases

ZFTRAF1 interacts with ALDH3A1 (IntAct/BioGRID) [PMID 21988832]; APEH (BioGRID) [PMID 22863883]; CLINT1 (BioGRID) [PMID 22863883]; DEGS1 (BioGRID) [PMID 26186194, 33961781]; DNAJB2 (IntAct/BioGRID) [PMID 26186194, 28514442, 33961781]; DNM1L (BioGRID) [PMID 22863883]; ENTREP3 (IntAct/BioGRID) [PMID 26186194, 28514442]; EPN3 (IntAct/BioGRID) [PMID 26186194, 28514442, 33961781]; FXR1 (IntAct/BioGRID) [PMID 21653829]; H1-10 (BioGRID) [PMID 22863883]; H1-5 (BioGRID) [PMID 22863883]; HAO2 (IntAct/BioGRID) [PMID 28514442, 33961781]; HNF1A (BIND) [PMID 14988562]; HOXA1 (BioGRID) [PMID 32296183]; IL23R (BioGRID) [PMID 33961781]; JMJD6 (BioGRID) [PMID 22863883]; KPNA3 (BioGRID) [PMID 32296183]; KPNA4 (IntAct/BioGRID) [PMID 25416956]; KRTAP1-1 (BioGRID) [PMID 32296183]; KRTAP1-3 (BioGRID) [PMID 32296183]; LGALS3 (HPRD) [PMID 10745073]; LITAF (IntAct/BioGRID) [PMID 28514442, 33961781]; LRRC73 (BioGRID) [PMID 33961781]; MAPK9 (IntAct/BioGRID) [PMID 21988832]; NBPF19 (BioGRID) [PMID 32296183].
ZFTRAF1 interacts with NMI (BioGRID) [PMID 22863883]; NOTCH2NLA (BioGRID) [PMID 32296183]; PLXNB2 (BioGRID) [PMID 33961781]; PNMA6A (BioGRID) [PMID 33961781]; PVR (BioGRID) [PMID 32296183]; RABGEF1 (IntAct/BioGRID) [PMID 28514442, 33961781]; RNF5 (BioGRID) [PMID 33961781]; SDC1 (IntAct/BioGRID) [PMID 28514442, 33961781]; SDCBP (BioGRID) [PMID 32296183]; SEC24A (BioGRID) [PMID 22863883]; SHMT2 (BioGRID) [PMID 22863883]; SLC45A2 (IntAct/BioGRID) [PMID 28514442]; STX5 (BioGRID) [PMID 33961781]; TLCD5 (BioGRID) [PMID 33961781]; TNFAIP3 (BioGRID) [PMID 33961781]; TOLLIP (BioGRID) [PMID 22863883]; TRIM67 (BioGRID) [PMID 36215168]; UBE2K (IntAct/BioGRID) [PMID 26496610, 27173435, 28514442, 33961781]; VPS26A (BioGRID) [PMID 22863883]; VPS35 (BioGRID) [PMID 22863883]; VPS36 (BioGRID) [PMID 33961781]; ZRANB1 (BioGRID) [PMID 33853758].